Organism: Homo sapiens
Source: Gene Ontology annotations
Aspect: biological process
Evidence codes: IEA electronic annotation; TAS traceable author statement

Genes annotated directly (2):
- EEA1 (early endosome antigen 1): involved in, TAS PMID:11741531
- STX6 (syntaxin 6): involved in, IEA

GO term: synaptic vesicle to endosome fusion
Fusion of a synaptic vesicle with an endosome.
Identifier: GO:0016189
Parent terms: is a endosome organization; is a organelle fusion; part of synaptic vesicle endosomal processing
